male pronucleus
Mus musculus, Gene Ontology annotations

The pronucleus originating from the spermatozoa that was involved in fertilization.

Identifier: GO:0001940
Parent terms: is a pronucleus
Aspect: cellular component
Evidence codes: IBA biological aspect of ancestor; IDA direct assay

Genes annotated directly (8):
- Stpg4 (sperm tail PG rich repeat containing 4): is active in, IBA | located in, IDA PMID:16571911; IDA PMID:23560077
- Cbx1 (chromobox 1): located in, IDA (part of animal zygote) PMID:15922569
- Dppa3 (developmental pluripotency-associated 3): located in, IDA (part of animal zygote) PMID:11900980
- Ccna2 (cyclin A2): located in, IDA (part of animal zygote) PMID:16137671
- Tet3 (tet methylcytosine dioxygenase 3): located in, IDA PMID:21892189
- Mettl23 (methyltransferase like 23): is active in, IDA PMID:28930672
- Rif1 (replication timing regulatory factor 1): located in, IDA (part of 1-cell stage embryo) PMID:15042697
- Tbp (TATA box binding protein): located in, IDA (part of animal zygote) PMID:17641088

Shown not to apply (1):
- Dppa3 : located in, IDA PMID:22722204
